Set: Increased Thermal Nociceptive Threshold MP:0001973
Species: Mus musculus
Database: Enrichr library MGI Mammalian Phenotype Level 4 2024
Set type: genes associated with a phenotype
Resource: http://www.informatics.jax.org/

Genes (101):
- Ptgs1 (prostaglandin-endoperoxide synthase 1)
- Htr1f (5-hydroxytryptamine (serotonin) receptor 1F)
- Pcsk2 (proprotein convertase subtilisin/kexin type 2)
- Ctsc (cathepsin C)
- Lgals1 (lectin, galactose binding, soluble 1)
- Ptgs2 (prostaglandin-endoperoxide synthase 2)
- Prkar1b (protein kinase, cAMP dependent regulatory, type I beta)
- Oprm1 (opioid receptor, mu 1)
- Kcnip3 (Kv channel interacting protein 3, calsenilin)
- Hdc (histidine decarboxylase)
- Mrgprd (MAS-related GPR, member D)
- Ngf (nerve growth factor)
- Nf2 (neurofibromin 2)
- Tafa1 (TAFA chemokine like family member 1)
- Ndn (necdin, MAGE family member)
- Gpr82 (G protein-coupled receptor 82)
- Cacna1b (calcium channel, voltage-dependent, N type, alpha 1B subunit)
- Hdac4 (histone deacetylase 4)
- Drgx (dorsal root ganglia homeobox)
- Slc6a2 (solute carrier family 6 (neurotransmitter transporter, noradrenalin), member 2)
- Whrn (whirlin)
- Trpa1 (transient receptor potential cation channel, subfamily A, member 1)
- Kmt5b (lysine methyltransferase 5B)
- Npepps (aminopeptidase puromycin sensitive)
- Zfp106 (zinc finger protein 106)
- P2rx6 (purinergic receptor P2X, ligand-gated ion channel, 6)
- Ntrk1 (neurotrophic tyrosine kinase, receptor, type 1)
- Mecp2 (methyl CpG binding protein 2)
- Capn7 (calpain 7)
- Hmgn3 (high mobility group nucleosomal binding domain 3)
- Ucp2 (uncoupling protein 2 (mitochondrial, proton carrier))
- Slc12a5 (solute carrier family 12, member 5)
- Ppm1f (protein phosphatase 1F (PP2C domain containing))
- Ptprz1 (protein tyrosine phosphatase receptor type Z, polypeptide 1)
- Clcn6 (chloride channel, voltage-sensitive 6)
- Slc33a1 (solute carrier family 33 (acetyl-CoA transporter), member 1)
- Gria4 (glutamate receptor, ionotropic, AMPA4 (alpha 4))
- Sod1 (superoxide dismutase 1, soluble)
- Adora2a (adenosine A2a receptor)
- Trpc6 (transient receptor potential cation channel, subfamily C, member 6)
- Trpv1 (transient receptor potential cation channel, subfamily V, member 1)
- Lxn (latexin)
- Il10 (interleukin 10)
- Galr2 (galanin receptor 2)
- Trpv4 (transient receptor potential cation channel, subfamily V, member 4)
- Git2 (GIT ArfGAP 2)
- THUMPD3-AS1
- Uchl1 (ubiquitin carboxy-terminal hydrolase L1)
- Abcc4 (ATP-binding cassette, sub-family C member 4)
- Cdk5r1 (cyclin dependent kinase 5, regulatory subunit 1)
- Trpv3 (transient receptor potential cation channel, subfamily V, member 3)
- Trpm8 (transient receptor potential cation channel, subfamily M, member 8)
- Fmr1 (fragile X messenger ribonucleoprotein 1)
- Nfkb1 (nuclear factor of kappa light polypeptide gene enhancer in B cells 1, p105)
- Fxr2 (FMR1 autosomal homolog 2)
- Hpcal4 (hippocalcin-like 4)
- Gpr3 (G-protein coupled receptor 3)
- Chd7 (chromodomain helicase DNA binding protein 7)
- Smc6 (structural maintenance of chromosomes 6)
- Rab18 (RAB18, member RAS oncogene family)
- Lpar5 (lysophosphatidic acid receptor 5)
- Kcna6 (potassium voltage-gated channel, shaker-related, subfamily, member 6)
- Ighmbp2 (immunoglobulin mu DNA binding protein 2)
- Cnr1 (cannabinoid receptor 1)
- P2rx3 (purinergic receptor P2X, ligand-gated ion channel, 3)
- Tpp1 (tripeptidyl peptidase I)
- Frzb (frizzled-related protein)
- Tecpr2 (tectonin beta-propeller repeat containing 2)
- Gria3 (glutamate receptor, ionotropic, AMPA3 (alpha 3))
- Bambi (BMP and activin membrane-bound inhibitor)
- Mgll (monoglyceride lipase)
- Retreg1 (reticulophagy regulator 1)
- Scn9a (sodium channel, voltage-gated, type IX, alpha)
- Grk5 (G protein-coupled receptor kinase 5)
- Marveld1 (MARVEL (membrane-associating) domain containing 1)
- Htr7 (5-hydroxytryptamine (serotonin) receptor 7)
- Rac3 (Rac family small GTPase 3)
- Mcph1 (microcephaly, primary autosomal recessive 1)
- Ireb2 (iron responsive element binding protein 2)
- Grm5 (glutamate receptor, metabotropic 5)
- Arid1b (AT-rich interaction domain 1B)
- Trpm3 (transient receptor potential cation channel, subfamily M, member 3)
- Faah (fatty acid amide hydrolase)
- Vwa1 (von Willebrand factor A domain containing 1)
- Hoxd1 (homeobox D1)
- Gbx1 (gastrulation brain homeobox 1)
- C1ORF159
- Rars1 (arginyl-tRNA synthetase 1)
- Pirt (phosphoinositide-interacting regulator of transient receptor potential channels)
- Grik5 (glutamate receptor, ionotropic, kainate 5 (gamma 2))
- Hoxb8 (homeobox B8)
- Atp1a3 (ATPase, Na+/K+ transporting, alpha 3 polypeptide)
- Tlr4 (toll-like receptor 4)
- Cdca8 (cell division cycle associated 8)
- Cacna2d3 (calcium channel, voltage-dependent, alpha2/delta subunit 3)
- Atpsckmt (ATP synthase C subunit lysine N-methyltransferase)
- Ntsr2 (neurotensin receptor 2)
- Lep (leptin)
- Prokr1 (prokineticin receptor 1)
- Nav2 (neuron navigator 2)
- Hivep2 (human immunodeficiency virus type I enhancer binding protein 2)
